negative regulation of pinocytosis
Dictyostelium discoideum, Gene Ontology annotations

Any process that stops, prevents, or reduces the frequency, rate or extent of pinocytosis. Pinocytosis is the process in which cells take in liquid material from their external environment; literally 'cell drinking'. Liquid is enclosed in vesicles, formed by invagination of the plasma membrane. These vesicles then move into the cell and pass their contents to endosomes.

Identifier: GO:0048550
Synonyms: down regulation of pinocytosis; down-regulation of pinocytosis; downregulation of pinocytosis
Parent terms: is a negative regulation of endocytosis; is a regulation of pinocytosis
Regulates: negatively regulates pinocytosis
Child terms with annotated genes: negative regulation of macropinocytosis (1)
Aspect: biological process
Evidence codes: IMP mutant phenotype

Genes annotated directly (4):
- DDB_G0294557 (hypothetical protein): acts upstream of or within, IMP PMID:24807902
- ndkC-1 (NDP kinase): acts upstream of or within, IMP PMID:21991393
- ndkC-2 (NDP kinase): acts upstream of or within, IMP PMID:21991393
- rapA (Ras GTPase): acts upstream of or within, IMP PMID:9950684

Further genes annotated to more specific terms (1):
- DDB_G0288977 (IQGAP-related protein)
